ldha
Homo sapiens, Harmonizome dataset GeneRIF Biological Term Annotations

lactate dehydrogenase A. The protein encoded by this gene catalyzes the conversion of L-lactate and NAD to pyruvate and NADH in the final step of anaerobic glycolysis. The protein is found predominantly in muscle tissue and belongs to the lactate dehydrogenase family. Mutations in this gene have been linked to exertional myoglobinuria. Multiple transcript variants encoding different isoforms have been found for this gene. The human genome contains several non-transcribed pseudogenes of this gene. [provided by RefSeq, Sep 2008] (NCBI Entrez Gene Database, 3939)

Set type: biological term
Association: gene-biological term associations from literature-supported statements describing functions of genes
Measurement: association by literature curation

Genes (9):
- FH (fumarate hydratase)
- FGFR1 (fibroblast growth factor receptor 1)
- LDHA (lactate dehydrogenase A)
- ERBB2 (erb-b2 receptor tyrosine kinase 2)
- EPAS1 (endothelial PAS domain protein 1)
- HIF1A (hypoxia inducible factor 1 subunit alpha)
- FOXM1 (forkhead box M1)
- HSF1 (heat shock transcription factor 1)
- POU5F1 (POU class 5 homeobox 1)
